# TCF15 (transcription factor 15)

Organism: Homo sapiens
Source: TransmiR v3, ChIP-seq

Level 1: binding at a predicted promoter (4):
- hsa-mir-6846
- hsa-mir-3978
- hsa-mir-12136
- hsa-mir-652
